ZFHX4 (zinc finger homeobox 4)
Homo sapiens, ChEA3 tissue library, all tissues

Content: genes co-expressed with the factor in samples of this tissue

Co-expressed genes (300):
MAP6, FZD3, MAP1B, RUFY3, CARS2, TUBA1A, STMN2, DCC, NOVA1, MAP2, AC097523.3, SLC17A6, WSB1, ELAVL4, UCHL1, NREP, TUBB2B, MSANTD3-TMEFF1, KIF3A, GNG3, TMSB15A, TENM4, DPYSL5, GAP43, FAM13C,
NALF1, GDAP1L1, TMEM169, MLLT11, STOX2, CNTNAP2, ZNF521, SRGAP3, CRMP1, SKIDA1, FIMP1, UBE2E3, MAGED4B, KALRN, CDH2, SANBR, ZC2HC1A, NACAD, STMN1, KIF5C, SCN3A, CCDC184, KLC1, NCAM1, TTC3,
ST8SIA2, DNER, RBFOX2, TCEAL7, STMN4, NAV1, CSRNP3, INA, RCN2, PTPRO, CLNK, CCNI, LHX5, ARHGEF9, ELAVL2, H3-3A, SBK1, TUBB3, SH2D3A, LHX2, PHF21B, LMX1A, ATAT1, PCBP4, FNBP1L,
DISP2, GSTA4, GPM6A, SDK2, GPC2, PBX1, MEX3A, ELAVL3, GREB1L, GLI3, DNAJC18, SRP14, ZNF738, ZNF618, PAK3, DDAH2, TAGLN3, CBLN1, SLIT2, MYEF2, TMEM35A, FIGN, RP11-302B13.1, TCAF1, DCX,
CLASP2, KIAA0408, LSAMP, CEP97, DPYSL4, ATCAY, ZNF382, TMSB15B, CTNNA2, XKR4, PGM2L1, CELF4, TPSG1, DMRTA2, ISLR2, CNGB1, RNFT2, GTF2IP1, FAM229B, TLE4, CADM1, EPHB2, ADGRL3, NDN, GPR137C,
AUTS2, PPFIA2, CEP170, ZNF462, FAM227A, GBX2, SOX11, SEMA6D, MID1, SYT11, SVBP, UNCX, KCNT2, WDR17, WDR54, KCNA6, CELF5, ABI2, TOX3, MYT1, KLHDC8B, JPT1, TPBG, ZNF532, GPR149,
MORN4, TRIM36, CELF3, TUB, BEX3, CIBAR1, POU3F3, NINL, MAPK10, NR2F1, NME7, DRAXIN, CDH8, ZSCAN18, BASP1, AMPH, CHD7, PAFAH1B3, TCF7L2, PKIA, RTN1, BARHL2, IFT81, VANGL2, TIA1,
CCDC112, FEZF1, TNRC6B, BEX4, ENAH, CTNND2, CBX5, PCDHB2, CCDC90B, FXYD6, RP11-382A20.3, NEDD8, RSF1, TNKS, ZBTB8B, DPYSL2, ZFP90, NHLH2, CHRNA4, NRXN1, NFASC, ZNF608, KIAA1549, HDAC2, GET1,
MATCAP1, EFNA5, RPAIN, EIF1B, TUBB2A, LINC02210, HUNK, CCDC88A, PURG, XKR6, RFX3, TNRC6C, LRRIQ1, AGPAT4, TCTN2, TBR1, ZCCHC12, DENND6B, RP3-403A15.5, TRH, PPP1R9A, TMPRSS11BNL, PTPRD, PIK3R3, NKAIN1,
DOCK7, ZNF579, RUFY2, IL17RD, NPM1P40, ZNF793, ZNF423, PNISR, NSG1, GDF11, MPP3, FBXO16, IGDCC4, FAXC, KIF21A, EFR3B, ATRX, EPHA3, CDON, ZC3H8, HSDL1, ATL1, POLB, TMEM98, KLHDC10,
CCSER1, PGAP1, NEDD4L, JAKMIP2, USP49, RBM5, AKAP6, KLHDC8A, LEMD1, ZNF677, TUT4, FEZ1, RAB9B, ANK3, DYNLT1, BEX1, KHDRBS3, CXADR, ZIC1, DYNC1I2, CAMTA1, SEPTIN3, ENO2, ANKRD12, DPYSL3,
KIDINS220, EPHB1, SOBP, EBF1, WNT2B, TET1, MYO16, EBF3, ZFTA, MTCYBP21, MAPT, LRRC49, CD200, EFS, TRAPPC4, PLEKHA5, REM2, GREM2, FRMD4A, PCDHA4, ZNF713, AKAP9, WIPF3, RAB11FIP2, BRSK2
